# GOBP_MICROTUBULE_BASED_MOVEMENT

Organism: Homo sapiens
Source: MSigDB 2026.2.Hs, GO biological process

microtubule-based movement

Members (503):
ACTR10 ACTR1A ACTR1B ADAM7 ADCY10 ADCY3 AKAP3 AKAP4 AKTIP AP3B1 AP3B2 AP3D1 AP3M1 AP3M2 AP3S1 AP3S2 APBA1 APC APP AQP4 ARHGAP21 ARL8A ARL8B ARMC10 ARMC12
ARMC2 ARMC3 ARMCX1 ARMCX2 ARMCX3 ARMCX6 ARRB1 ATG16L1 ATG5 ATP1A4 ATP2B4 BAG3 BBOF1 BBS1 BBS2 BBS4 BICD1 BICD2 BICDL1 BICDL2 BLOC1S1 BLOC1S2 BLOC1S3 BLOC1S4 BLOC1S5
BLOC1S6 BORCS5 BORCS6 BORCS7 BORCS8 CABS1 CABYR CAMSAP3 CATSPER1 CATSPER2 CATSPER3 CATSPER4 CATSPERB CATSPERD CATSPERE CATSPERG CATSPERH CATSPERQ CATSPERT CATSPERZ CCDC146 CCDC181 CCDC38 CCDC39 CCDC40
CCDC63 CCNYL1 CCR6 CDC42 CDR2L CENPE CEP128 CEP131 CEP78 CFAP100 CFAP107 CFAP126 CFAP141 CFAP144 CFAP157 CFAP161 CFAP20 CFAP206 CFAP210 CFAP221 CFAP251 CFAP276 CFAP298 CFAP43 CFAP44
CFAP45 CFAP46 CFAP47 CFAP52 CFAP53 CFAP54 CFAP58 CFAP61 CFAP65 CFAP68 CFAP69 CFAP70 CFAP73 CFAP77 CFAP90 CFAP91 CFAP95 CFAP97D1 CILK1 CIMAP1A CIMIP2A CIMIP2C CLIP3 CLN3 CLXN
COPG1 CYB5D1 DAW1 DCTN2 DDX4 DEFB1 DLG2 DLGAP5 DNAAF1 DNAAF11 DNAAF19 DNAAF2 DNAAF4 DNAAF5 DNAAF6 DNAH1 DNAH10 DNAH11 DNAH12 DNAH14 DNAH17 DNAH2 DNAH3 DNAH5 DNAH6
DNAH7 DNAH8 DNAH9 DNAI1 DNAI2 DNAI3 DNAI4 DNAJB13 DNAL4 DNALI1 DNHD1 DRC1 DRC10 DRC11 DRC2 DRC3 DRC4 DRC5 DRC7 DRC8 DRC9 DST DTNBP1 DUSP21 DYDC1
DYNC1H1 DYNC1I1 DYNC1I2 DYNC1LI1 DYNC1LI2 DYNC2H1 DYNC2I1 DYNC2I2 DYNC2LI1 DYNLL1 DYNLL2 DYNLRB1 DYNLRB2 DYNLT1 DYNLT2 DYNLT2B DYNLT3 DYNLT4 DYNLT5 DZIP1 EFCAB6 EFCAB9 EFHB EFHC1 EFHC2
ENKUR EPPIN FAM170A FBXL13 FEZ1 FHIP1A FHIP1B FHIP2A FLOT2 FMN2 FNTA FNTB FSIP2 FUZ FYCO1 GAPDHS GARIN2 GAS2L2 GK2 GPR45 GRK2 HAP1 HDAC6 HIF1A HNRNPU
HOATZ HOOK1 HOOK2 HOOK3 HSBP1 HSPB1 HTT HYDIN IFT122 IFT140 IFT172 IFT20 IFT22 IFT25 IFT27 IFT38 IFT43 IFT46 IFT52 IFT54 IFT56 IFT57 IFT70A IFT70B IFT74
IFT80 IFT81 IFT88 IGBP1 ING2 INTS13 INTU IQCF1 IQUB IRGC KATNB1 KIF11 KIF12 KIF13A KIF13B KIF14 KIF15 KIF16B KIF17 KIF18A KIF18B KIF19 KIF1A KIF1B KIF1C
KIF20A KIF20B KIF21A KIF21B KIF22 KIF23 KIF24 KIF25 KIF26B KIF27 KIF28P KIF2A KIF2B KIF2C KIF3A KIF3B KIF3C KIF4A KIF4B KIF5A KIF5B KIF5C KIF6 KIF7 KIF9
KIFAP3 KIFBP KIFC1 KIFC2 KIFC3 KLC1 KLC2 KLC3 KLC4 KPNB1 KTN1 KXD1 LAMP1 LCA5 LCA5L LDHC LRPPRC LRRC23 LRRC46 LZTFL1 MAFIP MAK MAP1A MAP1S MAP2
MAP2K1 MAP4 MAPK8IP3 MAPT MECP2 MEIG1 MGARP MKKS MNS1 MREG MYCBPAP NDE1 NDEL1 NEFH NEFL NEK10 NETO1 NHERF1 NME5 NME7 NME8 NPHP3 NSUN7 ODAD1 ODAD2
ODAD3 ODAD4 OFD1 OPA1 PACRG PAFAH1B1 PCM1 PEX14 PFN4 PGAM4 PIERCE1 PIERCE2 PRDM14 PRM3 PRSS55 PSMA1 PSMA2 PSMA3 PSMA4 PSMA5 PSMA6 PSMA7 PSMA8 PSMB1 PSMB2
PSMB3 PSMB4 PSMB5 PSMB6 PSMB7 PSME3 PSME4 PURA QRICH2 RAB17 RAB1A RAB21 RAB27B RAB6A RABGEF1 RABL2A RABL2B RFX3 RHOT1 RHOT2 RIBC1 RIBC2 RNASE10 ROPN1 ROPN1B
ROPN1L RPGR RSPH1 RSPH14 RSPH3 RSPH4A RSPH6A RSPH9 RUFY3 RUFY4 SAXO4 SEMG1 SEMG2 SEPTIN12 SEPTIN4 SFPQ SLC22A16 SLC9B1 SLC9B2 SMCP SNAPIN SOD1 SORD SPA17 SPACA9
SPAG17 SPAG6 SPAG8 SPAST SPEF1 SPEF2 SPEM1 SPEM3 SPG11 SPMIP10 SPMIP11 SPMIP6 SPMIP8 SPMIP9 SSX2IP STARD9 STAU1 STAU2 STK11 SUN1 SUN2 SYBU TAC1 TAC3 TAC4
TACR1 TACR2 TACR3 TBC1D21 TEKT1 TEKT2 TEKT3 TEKT4 TEKT5 TEKTIP1 TEKTL1 TERF2 TEX101 TLE6 TMEM108 TMEM201 TMEM217 TMEM230 TMEM232 TNP1 TPGS1 TPPP2 TRAK1 TRAK2 TRIM46
TRIM58 TSSK4 TSSK6 TTC12 TTC21A TTC21B TTC29 TTLL1 TTLL3 TTLL5 TTLL6 TTLL8 TUB TUBA1A TUBA3D TUBB4B TULP3 TXNDC2 UBB UXT VAMP7 VDAC3 WASF1 WDPCP WDR19
WDR35 YIF1B ZMYND12

Exact source: GO:0007018
